GO term: IDP phosphatase activity
Species: Gallus gallus
Database: Gene Ontology annotations
Description: Catalysis of the reaction: IDP + H2O = IMP + H+ + phosphate.
Identifier: GO:1990003
Synonyms: IDPase activity; inosine diphosphatase activity; inosine-diphosphatase activity
Parent terms: is a nucleoside diphosphate phosphatase activity
Aspect: molecular function
Evidence codes: IEA electronic annotation; ISS sequence or structural similarity

Genes annotated directly (5):
- CANT1 (calcium activated nucleotidase 1): enables, IEA
- A0A8V0XQY2: enables, IEA
- ENTPD5 (ectonucleoside triphosphate diphosphohydrolase 5): enables, ISS; IEA
- ENTPD6 (ectonucleoside triphosphate diphosphohydrolase 6): enables, IEA
- ENTPD2 (ectonucleoside triphosphate diphosphohydrolase 2): enables, ISS; IEA
